Organism: Homo sapiens
Source: Enrichr library CellMarker 2024
Set type: marker genes of a cell type
Resource: http://bio-bigdata.hrbmu.edu.cn/CellMarker/

Genes (9):
LAG3, IKZF4, TNFRSF18, CTLA4, IL2RA, LGMN, FOXP3, ICOS, IKZF2

Gene list: Regulatory T(Treg) Cell Lymph Node Human
